GO term: negative regulation of centriole-centriole cohesion
Species: Rattus norvegicus
Database: Gene Ontology annotations
Description: Any process that stops, prevents or reduces the frequency, rate or extent of centriole-centriole cohesion.
Identifier: GO:1903126
Synonyms: down regulation of centriole-centriole cohesion; down-regulation of centriole-centriole cohesion; downregulation of centriole-centriole cohesion
Parent terms: is a negative regulation of cell cycle process; is a regulation of centriole-centriole cohesion
Regulates: negatively regulates centriole-centriole cohesion
Aspect: biological process
Evidence codes: ISO sequence orthology

Genes annotated directly (1):
- Nek2 (NIMA-related kinase 2): involved in, ISO
